DNAJC17 (Homo sapiens): relations recorded in MSigDB transcription factor motif sets

DNAJC17 has its expression controlled by MYOD1; SOX5.